GO term: DNA metabolic process
Species: Homo sapiens
Database: Gene Ontology annotations
Description: Any cellular metabolic process involving deoxyribonucleic acid. This is one of the two main types of nucleic acid, consisting of a long, unbranched macromolecule formed from one, or more commonly, two, strands of linked deoxyribonucleotides.
Identifier: GO:0006259
Synonyms: cellular DNA metabolism; DNA metabolism
Parent terms: is a nucleic acid metabolic process
Child terms with annotated genes: telomere maintenance (99); DNA double-strand break processing (19); DNA strand displacement (1); formation of extrachromosomal circular DNA (11); DNA replication (211); DNA topological change (10); DNA replication initiation (27); DNA repair (439); base-excision repair, AP site formation (12); base-excision repair, gap-filling (13); nucleotide-excision repair, DNA gap filling (5); DNA damage tolerance (36); DNA modification (27); DNA catabolic process (26); DNA recombination (218); DNA integration (17); DNA strand elongation (20); mitochondrial DNA metabolic process (16); DNA replication, Okazaki fragment processing (2); meiotic DNA double-strand break formation (12); DNA strand invasion (5); DNA protection (6); maintenance of DNA repeat elements (4); DNA-templated DNA replication maintenance of fidelity (66); resolution of DNA recombination intermediates (8); DNA biosynthetic process (92); G-quadruplex DNA formation (1); DNA strand resection involved in replication fork processing (8); chromosomal 5-methylcytosine DNA demethylation pathway (5)
Aspect: biological process
Further genes annotated only to more specific terms: 637
Evidence codes: IDA direct assay; IEA electronic annotation; ISS sequence or structural similarity; NAS non-traceable author statement; TAS traceable author statement

Genes annotated directly (11):
- DNASE1L2 (deoxyribonuclease 1 like 2): involved in, TAS PMID:9205125
- RAN (RAN, member RAS oncogene family): involved in, TAS PMID:8421051
- DNASE1L1 (deoxyribonuclease 1 like 1): involved in, TAS PMID:9205125
- WRN (WRN RecQ like helicase): involved in, IDA PMID:16622405
- DNTT (DNA nucleotidylexotransferase): involved in, IDA PMID:11473582
- TREX1 (three prime repair exonuclease 1): involved in, ISS; IEA
- KPNA2 (karyopherin subunit alpha 2): involved in, TAS PMID:9168958
- POLG (DNA polymerase gamma, catalytic subunit): involved in, TAS PMID:8884268
- RECQL5 (RecQ like helicase 5): involved in, NAS PMID:10710432
- DNASE1L3 (deoxyribonuclease 1L3): involved in, TAS PMID:9070308
- TREX2 (three prime repair exonuclease 2): involved in, IDA PMID:11279105

Genes annotated directly: involved in, IEA (27):
- SPO11 (SPO11 initiator of meiotic double strand breaks)
- MCM8 (minichromosome maintenance 8 homologous recombination repair factor)
- TEP1 (telomerase associated protein 1)
- MCM6 (minichromosome maintenance complex component 6)
- DMC1 (DNA meiotic recombinase 1)
- RAD51 (RAD51 recombinase)
- TOP2A (DNA topoisomerase II alpha)
- HUS1B (HUS1 checkpoint clamp component B)
- SP100 (SP100 nuclear body protein)
- EXOSC3 (exosome component 3)
- EXOSC6 (exosome component 6)
- TOP2B (DNA topoisomerase II beta)
- MCM7 (minichromosome maintenance complex component 7)
- ACTR5 (actin related protein 5)
- HMGB1P1 (high mobility group box 1 pseudogene 1)
- POLE2 (DNA polymerase epsilon 2, accessory subunit)
- DNASE2B (deoxyribonuclease 2 beta)
- MCM3 (minichromosome maintenance complex component 3)
- DNASE2 (deoxyribonuclease 2, lysosomal)
- MYO18A (myosin XVIIIA)
- MLH3 (mutL homolog 3)
- STN1 (STN1 subunit of CST complex)
- MCM4 (minichromosome maintenance complex component 4)
- MLH1 (mutL homolog 1)
- RNF168 (ring finger protein 168)
- HMGB1 (high mobility group box 1)
- INO80 (INO80 complex ATPase subunit)
